Experiment (factor, cell type, genome): E2F4 MELCELLLINE MM9
Species: Mus musculus (genes given as human orthologs)
Database: ChEA3, ENCODE ChIP-seq library
Content: genes bound by the factor in one ENCODE ChIP-seq experiment

Putative targets (476):
RFC4, PGP, AP4M1, MAGEB3, PTMA, CDC37, FBXO5, FCHSD2, CHTF18, FKBP3, CAMK2N2, FOXN2, MRPL18, ANAPC15, MAGOH, DTYMK, PSMC4, NUSAP1, ATL3, PAQR4, FANCM, EIF4ENIF1, ANTKMT, PPP4R3A, DLEU2,
RSL1D1, PRPF40A, CHAF1B, NUP155, TCP1, ALMS1, LTN1, CTDSPL2, UTP3, POLR1G, DNAJC4, PRIM1, FIGNL1, SLF1, WDR76, SUMO1, TICRR, BRCA2, SRSF4, SMYD4, EMC3, FXN, DUT, LARP7, MFSD11,
EIF1, CDT1, HELLS, TOR1AIP1, TUBA1B, COX8A, ZMYM4, WDHD1, AURKB, MPZL1, SHMT1, TRAIP, ETAA1, ALYREF, H3C2, INTS7, COX7C, PRKDC, ZMYND19, PTRHD1, NCAPG2, PRC1, ZFYVE26, CENPS, RAB8A,
AGFG2, CDC25A, VPS26B, NEIL3, POLD1, RRM1, TYMS, RBM15, TPR, CCNE1, NUP153, UBR7, NOLC1, TRMT2A, PRPS1, RPA2, H3C8, BTBD8, CC2D1A, COMMD9, PAICS, EXO1, TRIM27, CORO2A, DTL,
AFMID, CNOT6, BAG6, CENPQ, TOE1, TMX1, RAD51, CDCA2, RSRC2, CUL1, REV1, CCDC15, CEP250, NFYA, WDR90, FMR1, BRCA1, RFC2, EXOSC2, MNS1, CDK1, CCNE2, TTF2, P2RX3, NEMP2,
TK1, DGCR8, BIRC5, E2F7, NADK2, FANCL, SMCHD1, FANCD2, CLSPN, RANBP3, NCAPD3, DEK, CCNF, POP7, TIPIN, KMT5B, DNAAF2, CDC7, MYBL2, TTK, PBK, GPANK1, RASSF3, EFCAB7, BOLA1,
LRR1, NPAT, RAD54L, SGSM2, TMCO1, NCAPD2, PKMYT1, FANCA, POLE2, POLA2, H2BC3, KIF15, SLBP, PHC1, HELQ, TATDN3, PRDX4, SCAF8, PPAT, CHERP, CTC1, MEPCE, H3C3, ENKD1, MSL3,
GPR19, MCM6, MDC1, TMEM209, EIF2S2, PASK, MBNL3, MMS22L, ESCO2, XPO5, PPP1R13L, PGK1, GET3, SIVA1, H2BC7, PARS2, GTF2B, CDCA7, PPIL4, RIF1, PDS5B, INCENP, SNU13, ATAD2, IQGAP3,
CCP110, UBXN8, UGP2, KASH5, BRMS1L, PPIA, ARL6IP6, PFKM, LSM2, YTHDF3, DHX9, RANBP1, PPP1CC, FANCC, MCM3, SESN1, CHEK1, NOP58, CRAMP1, MSH2, MBD4, NMRAL1, PIDD1, CDCA5, ZCCHC3,
E2F1, WHR1, TMEM258, DSCC1, OARD1, RAB3D, CEP152, PPIL1, PMF1, CEP41, CD2BP2, GTF3C5, CCNYL1, CGAS, CDC6, TCF19, HAT1, CENPK, MXD3, CASP8AP2, CNTRL, SMC2, MTRR, CCNA2, DOP1A,
SRSF7, GINS1, GNB1L, ATM, IFT140, MSH5, KCTD9, KIF11, EIF3K, DENND1A, TFDP1, SLC39A9, MSH3, MCM4, GPD2, HAUS4, E2F2, DXO, RFC3, TIPE1, RNPS1, CEP57L1, MAP1A, RRM2, FBXO48,
KIF13B, EZH2, FHOD1, PIAS1, RNF168, ERH, RPA1, SNORD7, RAD51B, ING5, DHFR, SSRP1, ZFPL1, CENPH, MCM5, RAD51AP1, NSMCE1, PPWD1, HMGB2, NASP, POLD3, U2SURP, LIN52, FNBP4, RIBC1,
ITGB3BP, POLA1, TRA2B, POLR2M, ANP32E, LIG1, PHF19, OIP5, ANAPC5, HAUS6, SLC75A1, APOO, RBL1, E2F8, TEX14, NDC80, VPS26C, MUTYH, GABPB2, NCAPH, EZR, MAP4K1, TJAP1, FKBP1B, CENPI,
SOCS4, CCDC138, NBR1, XKR5, ATP5PD, IPO9, NUCKS1, ATP5MF, MRPL14, PRIM2, NEMP1, H2AX, TMEM63B, TBC1D15, SKA1, ATRX, CCHCR1, E2F3, PML, ERCC5, POLH, CNOT9, TOR1AIP2, NXT1, ZCWPW1,
H2AC7, HNRNPD, RFC1, RMI2, SF3B2, FAM111A, SMC1A, FANCI, RAVER1, RNASEH2B, CENPO, GINS2, PDP1, KPNA3, MED9, TAOK2, WTAP, H2AC4, MCM7, TTC7A, U2AF1, HELB, TSR1, TMUB2, SNRPD1,
FBXO47, ESPL1, SUZ12, CLHC1, PRPF38A, C2CD3, CASP2, HNRNPUL1, TIMM50, BARD1, TRA2A, MRPL51, H3C4, FASTKD3, XRCC2, TEX30, SRSF3, ANKLE1, CEP57, TESK2, H1-1, SRSF2, RAD51C, ATP13A3, BRIP1,
RTEL1, FEN1, TSSC4, PCNA, RPRD1B, SHMT2, SHCBP1, ULK4, TIMELESS, RHEBL1, RNF10, VPS37B, H4C1, ORC1, ANAPC11, NSL1, MIR449C, GINS3, SMPD4, KBTBD8, ALDH6A1, KIF2C, HPRT1, RPUSD1, SLK,
HAUS5, UBE3D, CSTF2, TOP2A, H2AZ2, MRPS18C, RBM3, H3C1, DNPH1, TRIM39, SLC25A19, PPP1R7, CDC45, PIM1, UBAP2, SPOP, KNTC1, TBC1D24, DNA2, TFB1M, ATAD5, TMPO, DDX39B, MMUT, NUP85,
TOPBP1, IFT122, STAG1, RAD18, UFD1, SLC43A3, YBX2, LMNB1, SNW1, SLC9A5, SRSF1, UHRF1, FAM76B, MSH6, MTO1, DUSP1, SENP1, KCTD2, MCM2, CSNK2B, MRPL42, PRELID3B, PPME1, DCP2, CNPY3,
DEPDC1
